pteridine-containing compound biosynthetic process (GO:0042559)
Homo sapiens, miEAA, GO Annotations indirect mature

microRNAs (15):
hsa-miR-1-3p, hsa-miR-124-3p, hsa-miR-1304-5p, hsa-miR-1827, hsa-miR-18a-5p, hsa-miR-192-5p, hsa-miR-215-5p, hsa-miR-26b-5p, hsa-miR-335-5p, hsa-miR-4802-3p, hsa-miR-490-5p, hsa-miR-494-3p, hsa-miR-6765-5p, hsa-miR-8055, hsa-miR-942-3p
